Organism: Rattus norvegicus
Source: Gene Ontology annotations
Aspect: biological process
Evidence codes: ISO sequence orthology

Genes annotated directly (2):
- Gnrh1 (gonadotropin releasing hormone 1): acts upstream of or within, ISO
- Umodl1 (uromodulin-like 1): acts upstream of or within, ISO

Further genes annotated to more specific terms (6):
- Amh (anti-Mullerian hormone)
- Hyal3 (hyaluronidase 3)
- Mfn2 (mitofusin 2)
- Ptger4 (prostaglandin E receptor 4)
- Rac1 (Rac family small GTPase 1)
- Zp3 (zona pellucida glycoprotein 3)

GO term: regulation of ovarian follicle development
Any process that modulates the frequency, rate or extent of ovarian follicle development.
Identifier: GO:2000354
Parent terms: is a regulation of developmental process
Regulates: regulates ovarian follicle development
Child terms with annotated genes: negative regulation of ovarian follicle development (2); positive regulation of ovarian follicle development (4)
